innervation
Gallus gallus, Gene Ontology annotations

The process in which a nerve invades a tissue and makes functional synaptic connection within the tissue.

Identifier: GO:0060384
Parent terms: is a multicellular organismal process; part of nerve development
Child terms with annotated genes: axonogenesis involved in innervation (4); synapse assembly involved in innervation (1)
Aspect: biological process
Evidence codes: IEA electronic annotation

Genes annotated directly: involved in, IEA (5):
- SULF2 (sulfatase 2)
- SULF1 (sulfatase 1)
- ISL1 (ISL LIM homeobox 1)
- GABRB3 (gamma-aminobutyric acid type A receptor beta3 subunit)
- GABRA5 (gamma-aminobutyric acid type A receptor alpha5 subunit)

Further genes annotated to more specific terms (5):
ECE1, FBXO45, NPR2, NPTX1, NTRK1
